# MHC class I protein complex

Organism: Homo sapiens
Source: Gene Ontology annotations
Aspect: cellular component
Evidence codes: IDA direct assay; IEA electronic annotation; IKR key residues; NAS non-traceable author statement; TAS traceable author statement

A transmembrane protein complex composed of a MHC class I alpha chain and an invariant beta2-microglobin chain, and with or without a bound peptide antigen. Class I here refers to classical class I molecules.

Genes annotated directly (5):
- HLA-B (major histocompatibility complex, class I, B): part of, IDA PMID:22031944
- HLA-A (major histocompatibility complex, class I, A): part of, IDA PMID:22031944; IDA PMID:25631937; IDA PMID:7694806; IDA PMID:8805302; 1 more
- HLA-C (major histocompatibility complex, class I, C): part of, IDA PMID:22031944
- HLA-E (major histocompatibility complex, class I, E): part of, IDA PMID:12411439; IDA PMID:16474394; IDA PMID:18448674
- B2M (beta-2-microglobulin): part of, NAS PMID:26248266; TAS PMID:28213472; IEA

Shown not to apply (1):
- HFE (homeostatic iron regulator): part of, IKR PMID:8696333; IDA PMID:9546397

Identifier: GO:0042612
Parent terms: is a MHC protein complex
